congenital structural myopathy
Danio rerio, Alliance of Genome Resources disease annotations

A myopathy that is characterized by hypotonia, muscle weakness, and delayed development of motor skills.

Identifier: DOID:422
Synonyms: congenital fiber type disproportion myopathy; congenital non progressive myopathies; congenital non-progressive myopathy; congenital structural myopathies
Parent terms: is a physical disorder; is a congenital myopathy; is a Developmental Disease
Child terms with annotated genes: myofibrillar myopathy (29); congenital myopathy 1B (2); distal myopathy Tateyama type (1); autosomal recessive centronuclear myopathy (7); centronuclear myopathy 2 (3); centronuclear myopathy 1 (7); centronuclear myopathy 4 (1); centronuclear myopathy X-linked (12); centronuclear myopathy (29)
Evidence codes: IEA electronic annotation

Associated genes (9):
- acta1a (actin alpha 1, skeletal muscle a): implicated via orthology, IEA based on Act88F (Dme)
- acta1b (actin alpha 1, skeletal muscle b): implicated via orthology, IEA based on Act88F (Dme)
- actc1b (actin alpha cardiac muscle 1b): implicated via orthology, IEA based on Act88F (Dme)
- acte1 (actin, epsilon 1): implicated via orthology, IEA based on Act88F (Dme)
- ankrd1a (ankyrin repeat domain 1a (cardiac muscle)): implicated via orthology, IEA based on ANKRD1 (Hsa)
- ankrd1b (ankyrin repeat domain 1b (cardiac muscle)): implicated via orthology, IEA based on ANKRD1 (Hsa)
- col6a2 (collagen, type VI, alpha 2): implicated via orthology, IEA based on COL6A2 (Hsa)
- mtm1 (myotubularin 1): implicated via orthology, IEA based on MTM1 (Hsa)
- myf6 (myogenic factor 6): implicated via orthology, IEA based on MYF6 (Hsa)

Further genes annotated to more specific terms (60):
amph bag3 bin1b bin2b cav3 ccdc78 cryaa cryaba cryabb desma desmb dnm2a dnm2b dnm3b flna flnba flnca flncb gfer hspb2 hspb8 klhl31 ky ldb3a ldb3b
map3k20a mtmr14 mtmr1a mtmr1b mtmr2 mtmr3 mtmr4 mtmr6 mtmr7a mtmr7b mtmr8 mtmr9 mxa mxc mxg myl2a myl2b myot pdlim5a pdlim5b pdlim7 pln1 pyroxd1 ryr1a ryr1b
spega spegb svila svilb svilc svild ttn.1 ttn.2 unc45b zgc:154055
